# Hypertrichotic hyperpigmented patch

Organism: Homo sapiens
Source: Human Phenotype Ontology gene annotations

A large nonpalpable spot of the skin over 1 cm in dimension with increased pigmentation and increased hair growth.

Genes with this phenotype in their diseases (1):
- SLC29A3 (solute carrier family 29 member 3): H syndrome (OMIM:602782, 10/10)

Identifier: HP:0033190
Synonyms: Cutaneous hyperpigmentation with overlying hypertrichosis
Parent terms: is a Hyperpigmentation of the skin
